Phenotype: increased susceptibility to induced morbidity/mortality
Species: Mus musculus
Database: Mouse Genome Informatics, Mammalian Phenotype annotations of single-gene genotypes
Description: decrease in the amount of an external agent required to cause death or diseased state
Identifier: MP:0009763
Synonyms: decreased resistance to induced morbidity/mortality; decreased survival following induced morbidity/mortality; increased sensitivity to induced morbidity/mortality
Parent terms: is a abnormal susceptibility to induced morbidity/mortality
Child terms with annotated genes: increased susceptibility to xenobiotic induced morbidity/mortality (130)

Genes whose perturbation gives this phenotype (220):
- 1700016L21Rik: 1700016L21Rik<Tg(Itgax-HBEGF/EGFP)57Lan>/0 PMID:16116220
- Abca2: Abca2<tm1Nina>/Abca2<tm1Nina> PMID:17488728
- Abcc10: Abcc10<tm1Eah>/Abcc10<tm1Eah> PMID:21576088
- Abcc4: Abcc4<tm1Kruh>/Abcc4<tm1Kruh> PMID:17210706
- Acadvl (acyl-Coenzyme A dehydrogenase, very long chain): Acadvl<tm1Vje>/Acadvl<tm1Vje> PMID:15025677; Acadvl<tm1Vje>/Acadvl<tm1Vje> PMID:16199475
- Ace2: Ace2<tm1Hira>/Y PMID:16505206
- Adam17: Adam17<tm1.1Srj>/Adam17<tm1.1Srj> PMID:20603312
- Adam28: Adam28<tm1.2Dica>/Adam28<tm1.2Dica> PMID:30647853
- Adgrv1: Adgrv1<tm1Pwh>/Adgrv1<tm1Pwh> PMID:15207856; Adgrv1<tm1Msat>/Adgrv1<tm1Msat> PMID:15606908
- Adh1: Adh1<tm2Gdu>/Adh1<tm2Gdu> PMID:11836246
- Adh7: Adh7<tm1Gdu>/Adh7<tm1Gdu> PMID:11836246
- Adipoq (adiponectin, C1Q and collagen domain containing): Adipoq<tm1Ish>/Adipoq<tm1Ish> PMID:15907819
- Adora2b: Adora2b<tm1Till>/Adora2b<tm1Till> PMID:17200408
- Agtr2: Agtr2<tm1Gsb>/Y PMID:12624001; Agtr2<tm1Tin>/Y PMID:12390955
- Aifm1 (apoptosis-inducing factor, mitochondrion-associated 1): Aifm1<Hq>/Aifm1<Hq> PMID:15933268; Aifm1<Hq>/Y PMID:15933268
- Aldh2: Aldh2<tm1.1Mak>/Aldh2<+> PMID:26150517; Aldh2<tm1.1Mak>/Aldh2<tm1.1Mak> PMID:26150517
- Aldob: Aldob<tm1(KOMP)Vlcg>/Aldob<tm1(KOMP)Vlcg> PMID:25637246
- Amacr: Amacr<tm1Jkh>/Amacr<tm1Jkh> PMID:15016763
- Angptl4: Angptl4<Gt(OST352973)Lex>/Angptl4<Gt(OST352973)Lex> PMID:17609370; Angptl4<tm1Lex>/Angptl4<tm1Lex> PMID:17609370
- Apod: Apod<tm1Bres>/Apod<tm1Bres> PMID:24082102
- Aqp3: Aqp3<m1Btlr>/Aqp3<m1Btlr>
- Arx: Arx<tm3Kki>/Y PMID:19605412
- Asgr1: Asgr1<tm1Sau>/Asgr1<tm1Sau> PMID:18488037
- Asgr2: Asgr2<tm1Her>/Asgr2<tm1Her> PMID:18488037
- Atg3: Atg3<tm1Kmts>/Atg3<tm1Kmts> PMID:18768753
- Atp2a2 (ATPase, Ca++ transporting, cardiac muscle, slow twitch 2): Atp2a2<tm1Ges>/Atp2a2<+> PMID:14630633
- Bcl3 (B cell leukemia/lymphoma 3): Bcl3<tm1Sbn>/Bcl3<tm1Sbn> PMID:9133427
- Bdkrb2: Bdkrb2<tm1Jfh>/Bdkrb2<tm1Jfh> PMID:17452647
- C1qtnf4: C1qtnf4<em1Smoc>/C1qtnf4<em1Smoc> PMID:33080044
- C3: C3<tm1Crr>/C3<tm1Crr> PMID:9367154
- C3ar1: C3ar1<tm1Raw>/C3ar1<tm1Raw> PMID:11067891; C3ar1<tm1Raw>/C3ar1<+> PMID:11067891
- C4b: C4b<tm1Crr>/C4b<tm1Crr> PMID:9367154
- C5ar1 (complement component 5a receptor 1): C5ar1<tm1Cge>/C5ar1<tm1Cge> PMID:8779720
- Cacna1a: Cacna1a<tm3Maag>/Cacna1a<tm3Maag> PMID:22144569; Cacna1a<tm3Maag>/Cacna1a<+> PMID:22144569
- Cav1: Cav1<tm1Kur>/Cav1<tm1Kur> PMID:16973879
- Cd19 (CD19 antigen): Cd19<tm1Tft>/Cd19<tm1Tft> PMID:11120817
- Cd226: Cd226<tm1Shib>/Cd226<tm1Shib> PMID:19029379
- Cd36: Cd36<obl>/Cd36<obl> PMID:15690042
- Cd3e: Cd3e<tm1Mal>/Cd3e<tm1Mal> PMID:12391195
- Cd44: Cd44<tm1Mak>/Cd44<tm1Mak> PMID:11342603
- Cdkn1a: Cdkn1a<tm1Tyj>/Cdkn1a<tm1Tyj> PMID:10710306
- Cerk: Cerk<tm1Fbor>/Cerk<tm1Fbor> PMID:18292572
- Cfp: Cfp<tm1Cmst>/Cfp<tm1Cmst> PMID:18292556
- Clcn3: Clcn3<tm1Lamb>/Clcn3<tm1Lamb> PMID:16522634
- Clec7a: Clec7a<tm1Gdb>/Clec7a<tm1Gdb> PMID:17159984
- Cnnm4: Cnnm4<tm1a(EUCOMM)Wtsi>/Cnnm4<tm1a(EUCOMM)Wtsi> PMID:24339795
- Cnr1 (cannabinoid receptor 1): Cnr1<tm1Map>/Cnr1<tm1Map> PMID:12427832
- Cpa3 (carboxypeptidase A3, mast cell): Cpa3<tm2Hrr>/Cpa3<tm2Hrr> PMID:17923505; Cpa3<tm1Hrr>/Cpa3<tm1Hrr> PMID:17923505
- Cpb2 (carboxypeptidase B2): Cpb2<tm1Jcmm>/Cpb2<tm1Jcmm> PMID:14521589
- Cr2: Cr2<tm1Crr>/Cr2<tm1Crr> PMID:11120817
- Csnk1g2: Csnk1g2<em1Xidw>/Csnk1g2<em1Xidw> PMID:33206046
- Cth: Cth<tm1Iish>/Cth<tm1Iish> PMID:20566639
- Ctnna3: Ctnna3<tm1.1Fvr>/Ctnna3<tm1.1Fvr> PMID:22421363
- Cuzd1: Cuzd1<tm1Ljm>/Cuzd1<tm1Ljm> PMID:12401800
- Cx3cr1: Cx3cr1<tm1Litt>/Cx3cr1<tm1Litt> PMID:16675847
- Dhx58: Dhx58<tm1Gnb>/Dhx58<tm1Gnb> PMID:17475874
- Dsg2: Dsg2<tm1d(EUCOMM)Wtsi>/Dsg2<tm1d(EUCOMM)Wtsi> PMID:27170944
- Dusp1 (dual specificity phosphatase 1): Dusp1<tm1Brv>/Dusp1<tm1Brv> PMID:16380513
- Dusp11: Dusp11<Gt(BB0198)Wtsi>/Dusp11<Gt(BB0198)Wtsi> PMID:32796023
- Edil3 (EGF-like repeats and discoidin I-like domains 3): Edil3<tm1Tq>/Edil3<tm1Tq> PMID:32280065; Edil3<em1Gha>/Edil3<em1Gha> PMID:32280065
- Edn2: Edn2<tm1Ywa>/Edn2<tm1Ywa> PMID:23676500
- Eif2ak2: Eif2ak2<tm1Jcbe>/Eif2ak2<tm1Jcbe> PMID:10933401
- Eif2ak4: Eif2ak4<tm1Drc>/Eif2ak4<tm1Drc> PMID:15213227
- Enpp1: Enpp1<asj>/Enpp1<asj> PMID:23798568
- Enpp3: Enpp3<tm1Ktak>/Enpp3<tm1Ktak> PMID:25692702
- Esr2: Esr2<tm1Unc>/Esr2<tm1Unc> PMID:15781739
- F13a1: F13a1<tm1Gdi>/F13a1<tm1Gdi> PMID:16505171; F13a1<tm1Gdi>/F13a1<+> PMID:16505171
- F8: F8<tm1Kaz>/F8<tm1Kaz> PMID:8896409; F8<tm1Kaz>/Y PMID:7647782
- F9: F9<tm1Dws>/F9<tm1Dws> PMID:19583826; F9<tm1Dws>/Y PMID:19583826
- Fabp3: Fabp3<tm1Bin>/Fabp3<tm1Bin> PMID:10224224
- Fads2: Fads2<tm1Mtna>/Fads2<tm1Mtna> PMID:19351970
- Fah: Fah<tm1Mgo>/Fah<tm1Mgo> PMID:18598944
- Fam3a: Fam3a<em1Cya>/Fam3a<em1Cya> PMID:28562339
- Fas: Fas<lpr>/Fas<lpr> PMID:9820556
- Fkbpl: Fkbpl<tm1(KOMP)Wtsi>/Fkbpl<+> PMID:25767277; Fkbpl<tm1.1(KOMP)Wtsi>/Fkbpl<+> PMID:25767277
- Fndc5 (fibronectin type III domain containing 5): Fndc5<em21Gpt>/Fndc5<em21Gpt> PMID:30940158
- Foxe3: Foxe3<tm1Mjam>/Foxe3<tm1Mjam> PMID:26854927
- Foxp3: Foxp3<tm3(HBEGF/GFP)Ayr>/Foxp3<tm3(HBEGF/GFP)Ayr> PMID:17136045
- G6pc3: G6pc3<tm1Jyc>/G6pc3<tm1Jyc> PMID:17318259
- Galt: Galt<Gt(E285B04)Wrst>/Galt<Gt(E285B04)Wrst> PMID:24549051
- Gdf15: Gdf15<tm1Sjl>/Gdf15<tm1Sjl> PMID:23231375
- Gpx3: Gpx3<tm1Jlos>/Gpx3<tm1Jlos> PMID:21518981
- Gstz1: Gstz1<tm1Pgb>/Gstz1<tm1Pgb> PMID:15277241; Gstz1<tm1Jmfc>/Gstz1<tm1Jmfc> PMID:12052898
- Gucy1a1 (guanylate cyclase 1, soluble, alpha 1): Gucy1a1<tm1.1Brou>/Gucy1a1<tm1.1Brou> PMID:16886062
- Gzmb: Gzmb<tm1Ley>/Gzmb<tm1Ley> PMID:17919943
- H2: H2<dlAb1-Ea>/H2<dlAb1-Ea> PMID:17562770
- Hcst: Hcst<tm1.1Dnax>/Hcst<tm1.1Dnax> PMID:17100879
- Hmox2: Hmox2<tm1Poss>/Hmox2<tm1Poss> PMID:9486970
- Hspa1b: Hspa1b<tm1Clib>/Hspa1b<tm1Clib> PMID:12049720; Hspa1b<tm1Clib>/Hspa1b<tm1Clib> PMID:17671199
- Hspa4l: Hspa4l<tm1Imad>/Hspa4l<tm1Imad> PMID:16923965
- Hspb8: Hspb8<tm1.1Depr>/Hspb8<tm1.1Depr> PMID:21747053
- Ifih1: Ifih1<tm1.1Cln>/Ifih1<tm1.1Cln> PMID:16714379
- Ifngr1: Ifngr1<tm1Agt>/Ifngr1<tm1Agt> PMID:8871615; Ifngr1<tm1Agt>/Ifngr1<tm1Agt> PMID:18552211
- Ighg2c: Ighg2c<em2Wliu>/Ighg2c<em2Wliu> PMID:35133976
- Il10: Il10<tm1.1Roer>/Il10<tm1.1Roer> PMID:15534372
- Il25: Il25<tm1Dart>/Il25<tm1Dart> PMID:17200411
- Il6: Il6<tm1Poli>/Il6<tm1Poli> PMID:8910279
- Irf8: Irf8<tm1Hor>/Irf8<tm1Hor> PMID:8861914
- Itgb1bp2: Itgb1bp2<tm1Tron>/Itgb1bp2<tm1Tron> PMID:12496958; Itgb1bp2<tm1Tron>/Y PMID:12496958
- Kcnip1: Kcnip1<tm1Zhzh>/Kcnip1<tm1Zhzh> PMID:19352544
- Kcnj11: Kcnj11<tm1Sse>/Kcnj11<tm1Sse> PMID:11375491
- Kcnj8: Kcnj8<mydy>/Kcnj8<mydy> PMID:18026101
- Kcnk2: Kcnk2<tm1Lzd>/Kcnk2<tm1Lzd> PMID:15175651
- Kcp: Kcp<tm1Gdr>/Kcp<tm1Gdr> PMID:15793581
- Kit: Kit<W>/Kit<W-v> PMID:16180252; Kit<W>/Kit<W-v> PMID:17923505
- Kl: Kl<kl>/Kl<kl> PMID:15037532; Kl<tm2Yin>/Kl<tm2Yin> PMID:15037532
- Klf15: Klf15<tm1Jain>/Klf15<tm1Jain> PMID:17438289
- Klhl22: Klhl22<em1Cya>/Klhl22<em1Cya> PMID:33109719
- Lama4: Lama4<tm1Ktry>/Lama4<tm1Ktry> PMID:16204254
- Lasp1: Lasp1<Tg(Col1a1-lacZ)1Ngma>/Lasp1<Tg(Col1a1-lacZ)1Ngma> PMID:19378260
- Lcn10: Lcn10<tm1.1(KOMP)Vlcg>/Lcn10<tm1.1(KOMP)Vlcg> PMID:37392461
- Lcn2 (lipocalin 2): Lcn2<tm1Aade>/Lcn2<tm1Aade> PMID:15531878
- Lepr: Lepr<db>/Lepr<db> PMID:16113078
- Lgals3: Lgals3<tm1Poi>/Lgals3<tm1Poi> PMID:18202191
- Lox: Lox<tm1.1Khki>/Lox<tm1.1Khki> PMID:29579155
- Lta: Lta<tm1Dch>/Lta<tm1Dch> PMID:16705172; Lta/Tnf<tm1Eug>/Lta/Tnf<tm1Eug> PMID:8671586; Lta/Tnf<tm1Eug>/Lta/Tnf<tm1Eug> PMID:10698075
- Ltb: Ltb<tm1Krn>/Ltb<tm1Krn> PMID:12115620
- Ly75: Ly75<tm1.1(HBEGF/EGFP)Ksat>/Ly75<+> PMID:22736794
- Map2k3: Map2k3<tm1Flv>/Map2k3<tm1Flv> PMID:17723219
- Map3k1: Map3k1<tm1Glj>/Map3k1<tm1Glj> PMID:12122119
- Marco (macrophage receptor with collagenous structure): Marco<tm1Ktry>/Marco<tm1Ktry> PMID:15263032
- Mboat4: Mboat4<tm1Vlcg>/Mboat4<tm1Vlcg> PMID:20231469
- Mertk: Mertk<tm1Gkm>/Mertk<tm1Gkm> PMID:10092806
- Metrnl: Metrnl<tm1d(KOMP)Wtsi>/Metrnl<tm1d(KOMP)Wtsi> PMID:30464051
- Mgmt: Mgmt<tm1Mse>/Mgmt<tm1Mse> PMID:9560238
- Mical1: Mical1<tm1.2Past>/Mical1<tm1.2Past> PMID:32749237
- Micu2: Micu2<Gt(OST409343)Lex>/Micu2<Gt(OST409343)Lex> PMID:29073106
- Mir139: Mir139<em1Jwli>/Mir139<em1Jwli> PMID:26859226
- Mir145a (microRNA 145a): Mir145a<tm1Eno>/Mir145a<tm1Eno> PMID:19720868
- Mirc32: Mirc32<tm1.2Eno>/Mirc32<tm1.2Eno> PMID:19720868
- Mirc55: Mirc55<tm1.1Eno>/Mirc55<tm1.1Eno> PMID:18694565
- Mlxipl (MLX interacting protein-like): Mlxipl<tm1Kuy>/Mlxipl<tm1Kuy> PMID:15118080
- Mpo: Mpo<tm1Lus>/Mpo<tm1Lus> PMID:11181641
- Mug1: Mug1<tm1Vln>/Mug1<tm1Vln> PMID:10487856
- Mylk3: Mylk3<tm1.1Hkas>/Mylk3<tm1.1Hkas> PMID:23095280
- Myzap: Myzap<tm1Norf>/Myzap<tm1Norf> PMID:26719331
- Ncf1: Ncf1<tm1Shl>/Ncf1<tm1Shl> PMID:7650482; Ncf1<em1Nansh>/Ncf1<em1Nansh> PMID:35788118
- Nfe2: Nfe2<tm1Sho>/Nfe2<+> PMID:11113182
- Nfkb2: Nfkb2<tm1Sbn>/Nfkb2<tm1Sbn> PMID:9432973
- Nos2: Nos2<tm1Lau>/Nos2<tm1Lau> PMID:12682064
- Notch3: Notch3<Gt(PST033)Byg>/Notch3<Gt(PST033)Byg> PMID:18347334
- Nr1h2: Nr1h2<tm1Djm>/Nr1h2<tm1Djm> PMID:12524534
- Nr1h3: Nr1h3<tm1Djm>/Nr1h3<tm1Djm> PMID:12524534
- Nr1h4: Nr1h4<tm1Gonz>/Nr1h4<tm1Gonz> PMID:11030617
- Nrp2: Nrp2<tm1.2Mom>/Nrp2<tm1.2Mom> PMID:18657176
- Otc: Otc<spf-ash>/Y PMID:7827141
- Parp1 (poly (ADP-ribose) polymerase family, member 1): Parp1<tm1Jmdm>/Parp1<tm1Jmdm> PMID:9207086
- Pdcd1lg2: Pdcd1lg2<tm1Dmp>/Pdcd1lg2<tm1Dmp> PMID:15897272
- Penk: Penk<tm1Dwp>/Penk<tm1Dwp> PMID:11172058
- Pex7: Pex7<tm1Nbra>/Pex7<tm1Nbra> PMID:20060764
- Pgap3: Pgap3<tm1.1Ymra>/Pgap3<tm1.1Ymra> PMID:22227195
- Pik3cg (phosphatidylinositol-4,5-bisphosphate 3-kinase catalytic subunit gamma): Pik3cg<tm1Dwu>/Pik3cg<tm1Dwu> PMID:18250413
- Plg: Plg<tm1Dco>/Plg<tm1Dco> PMID:15333838
- Plin5: Plin5<tm1Macl>/Plin5<tm1Macl> PMID:27376234
- Pnpla8: Pnpla8<tm1Rigr>/Pnpla8<tm1Rigr> PMID:17923475
- Pon3: Pon3<tm1Dmsh>/Pon3<tm1Dmsh> PMID:25477283
- Postn: Postn<tm1Kudo>/Postn<tm1Kudo> PMID:18208976
- Ppara (peroxisome proliferator activated receptor alpha): Ppara<tm1Gonz>/Ppara<tm1Gonz> PMID:9739042; Ppara<tm1Gonz>/Ppara<tm1Gonz> PMID:10377439
- Ppargc1a (peroxisome proliferative activated receptor, gamma, coactivator 1 alpha): Ppargc1a<tm1Brsp>/Ppargc1a<tm1Brsp> PMID:15454086
- Prf1: Prf1<tm1Sdz>/Prf1<tm1Sdz> PMID:16116214; Prf1<tm1Tsc>/Prf1<tm1Tsc> PMID:17919943
- Prkn: Prkn<tm1Shn>/Prkn<tm1Shn> PMID:23152496
- Pros1: Pros1<tm1.1Ansc>/Pros1<+> PMID:19567881
- Proz: Proz<tm1Gjb>/Proz<tm1Gjb> PMID:18344422
- Pten: Pten<tm1.1Yxy>/Pten<tm1.1Yxy> PMID:29969932
- Pzp2: Pzp<tm1Vln>/Pzp<tm1Vln> PMID:10487856
- Rac2: Rac2<tm1Mddw>/Rac2<tm1Mddw> PMID:10072071
- Raf1: Raf1<tm1.1Bgn>/Raf1<+> PMID:21339642
- Ralbp1: Ralbp1<Gt(OST359995)Lex>/Ralbp1<Gt(OST359995)Lex> PMID:16024601; Ralbp1<Gt(OST359995)Lex>/Ralbp1<+> PMID:16024601
- Rb1 (RB transcriptional corepressor 1): Rb1<tm1.1Jyjw>/Rb1<tm1.1Jyjw> PMID:12360286; Rb1<tm1Jyjw>/Rb1<tm1Jyjw> PMID:12360286
- Reg2: Reg2<tm1Lchr>/Reg2<tm1Lchr> PMID:17133485
- Rgn: Rgn<tm1Aish>/Y PMID:16585534
- Rhcg: Rhcg<tm1Tigm>/Rhcg<tm1Tigm> PMID:23281477
- Rraga (Ras-related GTP binding A): Rraga<tm1.1Dmsa>/Rraga<tm1.1Dmsa> PMID:23263183
- Ryr1: Ryr1<tm3.1Alle>/Ryr1<+> PMID:30236258; Ryr1<tm3.1Alle>/Ryr1<tm3.1Alle> PMID:30236258
- Ryr2: Ryr2<tm2Amks>/Ryr2<+> PMID:18483626; Ryr2<tm2.1Wex>/Ryr2<tm2.1Wex> PMID:21098440; Ryr2<tm1Slh>/Ryr2<+> PMID:27482086
- Scn1a (sodium channel, voltage-gated, type I, alpha): Scn1a<tm1.1Kzy>/Scn1a<+> PMID:29329111
- Scn5a: Scn5a<tm1Clhh>/Scn5a<+> PMID:16403066
- Selenop: Selenop<tm1Rfb>/Selenop<tm1Rfb> PMID:17311913; Selenop<tm2Rfb>/Selenop<tm2Rfb> PMID:17311913
- Serpina10: Serpina10<tm1Gjb>/Serpina10<tm1Gjb> PMID:18344422
- Serpine1: Serpine1<tm1Mlg>/Serpine1<tm1Mlg> PMID:17723219
- Sgcd (sarcoglycan, delta (dystrophin-associated glycoprotein)): Sgcd<tm1Kcam>/Sgcd<tm1Kcam> PMID:10481911
- sims: sims/sims; sims/sims<+>
- Slc10a1: Slc10a1<tm1Tac>/Slc10a1<tm1Tac> PMID:25641256
- Slc19a2: Slc19a2<tm1Ejn>/Slc19a2<tm1Ejn> PMID:14567973
- Slc22a4: Slc22a4<tm1Atsu>/Slc22a4<tm1Atsu> PMID:20224991
- Sln: Sln<tm1Peri>/Sln<tm1Peri> PMID:22961106
- Slpi: Slpi<tm1Ktak>/Slpi<tm1Ktak> PMID:18322212
- Smarcal1: Smarcal1<tm1.1Cfbo>/Smarcal1<tm1.1Cfbo> PMID:22378147
- Sod3: Sod3<tm1Mrkl>/Sod3<tm1Mrkl> PMID:7603981
- Spp1 (secreted phosphoprotein 1): Spp1<tm1Rit>/Spp1<tm1Rit> PMID:15845900
- Sprr2f: Sprr2f<em1Jadb>/Sprr2f<em1Jadb> PMID:33017192
- Stat3: Stat3<tm1Xyfu>/Stat3<+> PMID:17660847
- Stip1: Stip1<tm1.2Mamp>/Stip1<+> PMID:23729591
- Stk38: Stk38<tm1Xen>/Stk38<tm1Xen> PMID:25981615
- Strip2: Strip2<tm1.2Tac>/Strip2<tm1.2Tac> PMID:27122098
- Tgm2: Tgm2<tm1Gml>/Tgm2<tm1Gml> PMID:12651621
- Thbd: Thbd<tm2Emc>/Thbd<tm2Emc> PMID:12208873; Thbd<tm1Wlr>/Thbd<tm1Wlr> PMID:11557684
- Timp1: Timp1<tm1Pds>/Timp1<tm1Pds> PMID:15947421
- Timp3: Timp3<tm1Rkho>/Timp3<tm1Rkho> PMID:16037568; Timp3<tm1Rkho>/Timp3<tm1Rkho> PMID:15322543
- Timp4: Timp4<tm1Vuo>/Timp4<tm1Vuo> PMID:20516072
- Tirap: Tirap<tm1Medz>/Tirap<tm1Medz> PMID:15690042
- Tlr2: Tlr2<tm1Kir>/Tlr2<tm1Kir> PMID:15690042
- Tmem106a: Tmem106a<em1Cheyy>/Tmem106a<em1Cheyy> PMID:33006758
- Tmprss11f: Tmprss11f<em1Nju>/Tmprss11f<em1Nju> PMID:28338078
- Tnf: Tnf<R8H>/Tnf<R8H> PMID:16015367; Lta/Tnf<tm1Eug>/Lta/Tnf<tm1Eug> PMID:8671586; Lta/Tnf<tm1Eug>/Lta/Tnf<tm1Eug> PMID:10698075
- Tnfaip3: Tnfaip3<tm1Ama>/Tnfaip3<tm1Ama> PMID:11009421
- Tnfrsf1a: Tnfrsf1a<tm1.1Gkl>/Tnfrsf1a<tm1.1Gkl> PMID:15289505; Tnfrsf1a<tm1.1Gkl>/Tnfrsf1a<+> PMID:15289505; Tnfrsf1a<tm2.1Rsie>/Tnfrsf1a<+> PMID:20457915; 1 more
- Tnfsf10: Tnfsf10<tm1Sdg>/Tnfsf10<tm1Sdg> PMID:12209637
- Tnxb: Tnxb<tm1Kmat>/Tnxb<tm1Kmat> PMID:11737270
- Tor1a: Tor1a<tm1Calak>/Tor1a<tm1Calak> PMID:27168150
- Trafd1: Trafd1<tm1Ayos>/Trafd1<tm1Ayos> PMID:18849341
- Trim8: Trim8<tm1Hbsh>/Trim8<tm1Hbsh> PMID:28747347
- Trpm7: Trpm7<tm1Agry>/Trpm7<+> PMID:21045827
- Txnip: Txnip<tm1Jjy>/Txnip<tm1Jjy> PMID:16254043
- Vcl: Vcl<tm1Eda>/Vcl<+> PMID:15331426
- Vim: Vim<tm1Cba>/Vim<tm1Cba> PMID:9294120
- Vsig4: Vsig4<tm1Gne>/Vsig4<tm1Gne> PMID:16530040
- Vtcn1: Vtcn1<tm1Xxz>/Vtcn1<tm1Xxz> PMID:21727190
- Wif1: Wif1<tm1Dmth>/Wif1<tm1Dmth> PMID:19307728
- Ywhaq: Ywhaq<Gt(RRR746)Byg>/Ywhaq<+> PMID:17145769

Further genes annotated to more specific terms (118):
Abcb6 Abcc1 Ache Adh5 Ahr Alg13 Als2 Ang Anxa1 Atf6 Atp1a3 B3gnt6 Bag5 Bche Blmh Brca1 Cd209a Crlf2 Cyp2e1 Dclre1a Dock2 Ercc1 Fads1 Faim Fan1
Ffar2 Foxo3 Fpr2 Fyn Gatm Gclm Glp2r Gnai2 Grm7 Gsta3 Hgfac Hp Hpcal1 Htr2c Htr7 Ifng Ighg1 Il12a Il12b Il23a Il27ra Il6st Ing4 Ip6k2 Irf1
Ivns1abp Jam2 Kif4 Klk8 Lat2 Lemd2 Map3k8 Mbtps1 Mecom Mir144 Mir451a Mmp7 Mmp9 Mst1r Mto1 Muc2 Mus81 Nfe2l2 Nlrp6 Nod2 Nos1ap Npas4 Npy2r Nrg1 Ociad1
Parg Pcsk1 Pglyrp1 Pglyrp2 Pglyrp3 Pglyrp4 Plcl1 Pnpla6 Pparg Ptgs1 Ptgs2 Rad54b Rad54l Rangrf Rbfox3 Rgs4 Rhbdd1 Rhbdd3 Rnf186 Sdc4 Sirt2 Skil Slc4a1 Slc5a7 Socs1
Sod1 Srxn1 Tcra-J Tigar Tiparp Tpmt Trp53 Trp53inp1 Tslp Uimc1 Usp38 Utrn Vasn Vdr Wwp2 Xpo7 Yipf6 Zfp148
